Organism: Canis lupus familiaris
Source: Gene Ontology annotations
Aspect: cellular component
Evidence codes: IEA electronic annotation

Genes annotated directly: part of, IEA (5):
- ORC1
- ORC2
- ORC3
- ORC4
- ORC5

Further genes annotated to more specific terms (3):
- LRWD1 (leucine rich repeats and WD repeat domain containing 1)
- MCM2 (minichromosome maintenance complex component 2)
- ORC6

GO term: origin recognition complex
A multisubunit complex that is located at the replication origins of a chromosome.
Identifier: GO:0000808
Synonyms: ORC; origin of replication recognition complex
Parent terms: is a protein-containing complex; part of chromosome
Child terms with annotated genes: nuclear origin of replication recognition complex (8)
